# diacylglycerol-dependent, calcium-independent serine/threonine kinase activity

Organism: Rattus norvegicus
Source: Gene Ontology annotations
Aspect: molecular function
Evidence codes: EXP inferred from experiment; IDA direct assay; IEA electronic annotation; IMP mutant phenotype; ISO sequence orthology; ISS sequence or structural similarity

Catalysis of the reaction: ATP + a protein = ADP + a phosphoprotein. This reaction is activated by diacylglycerol but not by calcium.

Genes annotated directly (5):
- Prkcd (protein kinase C, delta): enables, EXP PMID:12198130; IDA PMID:1915352; ISS; IEA; 1 more
- Prkch (protein kinase C, eta): enables, IDA PMID:1426252; IEA
- Prkce (protein kinase C, epsilon): enables, IMP (has input Coro1b; occurs in vascular associated smooth muscle cell) PMID:22619279; IEA; ISO
- Prkci (protein kinase C, iota): enables, IEA; ISO
- Prkcq (protein kinase C, theta): enables, ISO

Identifier: GO:0004699
Synonyms: calcium-independent PKC activity; novel protein kinase C activity
Parent terms: is a diacylglycerol-dependent serine/threonine kinase activity
